Kinase: YES1 (YES proto-oncogene 1, Src family tyrosine kinase)
Species: Homo sapiens
Database: KEA3, ARCHS4.coexp library
Content: genes co-expressed with the kinase across public RNA-seq samples

Co-expressed genes (300):
PPP1CC, BMS1, SEMA6A, XPOT, SSRP1, SEPTIN2, COL4A2, SET, ABL1, HYOU1, CD2AP, TPX2, NUCLEOLIN, IGF2BP2, YBX1, ARHGAP29, TEAD2, BCAT1, LAPTM4B, HMGA1, SLC39A14, BZW1, ECT2, PARD3, UBR5,
CNOT1, SLC25A24, PRKCI, NUP205, KIF2C, EIF4G1, PRPF40A, TARS1, DAG1, CD24, HNRNPA1, NARS1, EPHB4, SERPINH1, PTK2, PTPRG, FUBP3, RYK, TNPO1, CCNA2, ASCC3, PLOD2, PAWR, ZNF146, SYNCRIP,
MELK, CNOT12, METAP2, HDLBP, NCKAP1, SAE1, ZNF664, SCD, NPM1, HDGF, MYOF, RAD23B, CBX1, LRRC59, PLEKHA8, HSP90AB1, LIN28B, CSE1L, IARS2, DLGAP5, HS2ST1, EPRS1, ACLY, RACGAP1, ARHGAP11A,
IPO7, RCC2, LMNB1, LSM14A, TRIM71, CSNK2A1, SSB, AZIN1, SMC4, AKAP12, PDIA6, CBX3, MDN1, CRIPTO, IGF2BP1, FLNB, NONO, HSPA9, SEPTIN10, LIN28A, PLCB3, PANK3, GTF3C4, PTPRK, HNRNPA3,
DEPDC1, TEAD1, SERBP1, EIF3A, AFG3L2, SH3D19, ADAM9, PODXL, LMNB2, YWHAE, XRCC5, CLIC4, RRAS2, DDB1, MIB1, CKAP5, WDHD1, HNRNPAB, CCT8, GNG12, MLEC, LIFR, JPT2, CTNND1, FZD7,
AHCTF1, ITPRID2, EIF3E, COL4A1, HEATR1, ACACA, TRBV12-1, SLC38A2, TMEFF1, HNRNPM, SFPQ, DDX21, SMS, CTNNB1, CCT5, EIF4B, CANX, CCT6A, FXR1, LARS1, PTPN14, CDC42BPB, NET1, IGF2BP3, KTN1,
KDM1A, SSR3, KIF4A, ADGRL2, MAP4K4, DPY19L1, PTPRF, GARS1, IPO5, KIFC1, CHML, NUCKS1, BUB1B, CLTC, ITGAV, TEAD4, DNMT3B, LMAN1, GNPNAT1, TWF1, UTP20, AMOTL1, MSH2, CEP55, ITGB1,
G3BP1, CCNG1, NUFIP2, CSDE1, UBA2, RAD21, NASP, PTPN11, AFDN, CHD4, DHX9, L1TD1, NSUN2, MTFR1, CCT4, LIMA1, PABPC1, LAMC1, IARS1, SLK, HMGN1, RDX, MYH10, HMGB3, UBE2K,
CALR, HSPD1, GFPT1, XPO1, SUPT16H, STIP1, PHLDB2, PRKDC, SQLE, FRAS1, EIF4G2, WWC2, MYO1B, HSP90B1, ACSL3, FERMT2, ARL5B, PIK3C2A, ICMT, NLN, LGR4, TM9SF3, GPC4, EIF3B, MAPK6,
FZD6, NUP155, CDC6, DESI2, PLS3, TJP1, USO1, BUB1, DSG2, SMARCC1, ETF1, DEK, GALNT1, SH3BP4, KIF11, ABCE1, ATAD2, LRPPRC, VCL, QSER1, SEPHS1, UBFD1, NAP1L1, TPM4, KIF20A,
DOCK1, CAPRIN1, HNRNPU, AHCY, HMMR, PDIA4, CTNNA1, HSD17B4, LARP1, RCN1, PTGES3, PAICS, CALU, SRSF1, NDC1, KCTD3, LARP4, LAMB1, KIF5B, CCDC6, GDI2, SLC16A1, HNRNPA2B1, SELENOI, OPA1,
CDCA2, MSH6, APP, ESRP1, BPNT2, EPHA2, TMPO, ANLN, ECPAS, RAI14, RANBP2, ITGA6, KPNB1, FAT1, RBM12, NCAPG2, KIF23, NRAS, TOMM20, ENAH, CTNNAL1, LRP6, G3BP2, ANKRD50, NAA50
